histone H1K75 acetyltransferase activity
Canis lupus familiaris, Gene Ontology annotations

Catalysis of the reaction: acetyl-CoA + histone H1 L-lysine (position 75) = CoA + histone H1 N6-acetyl-L-lysine (position 75).

Identifier: GO:0160263
Parent terms: is a histone H1 acetyltransferase activity
Aspect: molecular function
Evidence codes: IEA electronic annotation

Genes annotated directly (1):
- EP300 (E1A binding protein p300): enables, IEA
